GO term: MCM8-MCM9 complex
Species: Gallus gallus
Database: Gene Ontology annotations
Description: A hexameric protein complex composed of MCM8 and MCM9 and involved in homologous recombination repair following DNA interstrand cross-links.
Identifier: GO:0097362
Parent terms: is a MCM complex
Aspect: cellular component
Evidence codes: IDA direct assay; IEA electronic annotation

Genes annotated directly (2):
- MCM8 (minichromosome maintenance 8 homologous recombination repair factor): part of, IDA PMID:22771115; IEA
- MCM9 (minichromosome maintenance 9 homologous recombination repair factor): part of, IDA PMID:22771115; IEA
